# N-terminal peptidyl-glutamic acid acetylation

Organism: Mus musculus
Source: miEAA, miRPathDB GO Biological process mature

microRNAs (4):
mmu-miR-207 mmu-miR-337-3p mmu-miR-344-3p mmu-miR-344c-3p
